Organism: Mus musculus
Source: miEAA, GO Annotations indirect mature

microRNAs (28):
mmu-miR-1187 mmu-miR-1192 mmu-miR-1198-5p mmu-miR-146a-5p mmu-miR-1b-5p mmu-miR-26a-5p mmu-miR-297a-5p mmu-miR-298-5p mmu-miR-3058-5p mmu-miR-329-3p mmu-miR-34b-5p mmu-miR-3572-3p mmu-miR-362-3p mmu-miR-466a-5p mmu-miR-466d-5p mmu-miR-466e-5p mmu-miR-466f-3p mmu-miR-466i-3p mmu-miR-466i-5p mmu-miR-466k mmu-miR-466l-5p mmu-miR-466p-5p mmu-miR-467f mmu-miR-495-3p mmu-miR-511-3p
mmu-miR-5113 mmu-miR-546 mmu-miR-709

microRNA set: positive regulation of response to cytokine stimulus (GO:0060760)
